GRHL3 (grainyhead like transcription factor 3)
Homo sapiens, ChEA3 tissue library, circulatory

Content: genes co-expressed with the factor in samples of this tissue

Co-expressed genes (300):
ITLN1, PCDHB7, RTN4RL1, APLNR, CH25H, CACNA1S, RBP1, B3GNT3, KRT35, GAL3ST3, CLEC3B, GJA4, ASS1P11, AC114755.4, GDF3, ACTG1P12, NKAIN2, NUCLEOLINP2, MMP24, RP11-188I24.1, NPPC, DLL1, JPH3, FOXC2, ZNF467,
SLC30A3, MYCL, POU3F1, MAGEH1, MYH1, MYF5, SULF1, AHCYL2, CPXM1, GRPR, ACKR4, AC011043.1, MYBPC1, PDE9A, DYNC1I1, AC107983.4, CYP4X1, RAB6B, USP51, LYPD6B, COL23A1, TSPAN5, NUS1P2, GDPD5, RASSF10,
PCDHB18P, KB-1269D1.8, PLVAP, AC138649.1, KCND1, TMEM221, CPE, GSTO3P, BMP6P1, LINGO1, KCNJ18, RPL29P3, ARMCX3, ADGRL1, SLC44A5, RAMP2, MRPL45P1, TMCC3, BGN, RPL3P2, SALL2, GJB5, ZSWIM5, ABHD17AP9, FEM1AP4,
NREP, HAPLN3, SUMO2P3, FOLH1B, RP11-703I16.2, RP3-406A7.1, AC009494.3, AC078899.4, CCNJP1, AC092578.1, EPB41L1, FLRT2, TRPC2, MLLT1, ELN, PIK3R3, MMP15, CTD-3162L10.5, RPS3AP43, MATN2, TMEM185A, MARCHF5, CDA, PCDHA1, AC073072.7,
RPS10P28, C1orf226, FOXP4, SLCO2A1, GGACT, PLTP, IL11RA, KB-1592A4.16, RP11-566F5.2, EIF1P2, FAM120B, C3orf86P, ZNF423, GORASP2, DDIT4L, RP11-166J22.1, GPR146, MMP28, ZNF853, FUBP3, GATA3, RTL8B, PKLR, AQP5, RP11-977G19.10,
CHRM1, XXYAC-YM21GA2.1, RP11-355K23B.1, SLC35G4, AC114973.1, RPL23AP4, SLC26A7, GSPT2, SYNPO, OSBP, RP11-1036E20.7, DNAJB4, SULT1E1, RP11-341B24.3, NOS1, PBX2P1, RP11-307I14.2, RP11-804H8.5, MDK, UBE2A, VDAC1P10, ADGRA2, GUCY1A1, UBFD1, CNTNAP3P5,
FABP3P2, LEPR, RPSAP55, CFAP91, ZFAND3, PSPC1P1, UBQLNL, RP11-475C16.1, PLPPR2, CH17-184J24.1, CLPTM1, TRIM5, RP13-266I11.1, SLC22A17, CROT, KB-1027C11.4, TAS1R2, AR, LYPD6, RP13-582O9.6, MN1, NR2F2, RP11-92C4.4, RTKN, PIK3C2B,
PDCD4, C5orf67, RPS15AP5, SLC41A3, FN1, PKNOX2, RTL6, RPS26, RP3-339A18.3, CNN2P11, ALDOAP2, ACTN3, RAB42P1, LRRC4, BAMBI, SLC44A2, LIPA, THSD1, MAP2K5, ARCN1, SNX19, BIN2P2, SEC61A1, TNFRSF11A, LRRC41,
BARHL2, MYH2, ACTG1P22, ATP13A1, ENTREP2, CREB3L2, RP11-114H7.1, PAPSS2, HM13, DKK2, PRR12, RP4-614C10.3, SERPINH1P1, RAB4B-EGLN2, MAGED1, PROCR, SLC35C1, ZNF319, RP11-108M12.2, TNFRSF1A, RPL15P18, PIP5K1C, EIF4A1P7, SRSF8, PLSCR4,
NAP1L2, PVALB, DACH2, PCDHB8, SERP1, AC112229.1, MGRN1, RNASE1, BCL9, PCDHB4, IZUMO1R, MCU, THNSL1, RP11-686D22.3, EDEM2, MAGED4, ATE1OSP, PRKACA, PABPC1L2A, PRCP, SLC25A24P2, LDHBP3, GPER1, KDELR1, OLFML2A,
SKI, SYNJ1, UROS, CH17-53B9.2, CIRBP, RP11-548B3.3, ZNF362, RER1, RAET1G, MRPL2P1, BRPF3, CHAMP1, SPTAN1, ARMCX2, DNAJB11, TPT1, CYB561, BLCAP, CALR, ARF4P3, CH17-64J14.6, SUPT5H, RP1-258N20.3, SNX3, CDH11,
TRIM6, HS6ST1P1, LDLRAD3, OCIAD1, RP11-44N17.1, SRP68, RUSF1, CBY1, IGLVIV-65, STMN1P2, NXT1P1, FOXC1, BMP1, AC090453.1, ATN1, RASSF9, NHLRC1, SUPT6H, TSPYL4, RP11-529A4.7, RPL23AP68, AC026271.5, CTC-447K7.1, CMBL, TEX2
